Organism: Mus musculus
Source: miEAA, miRTarBase mature

microRNAs (1):
- mmu-miR-3961

microRNA set: Sh3pxd2a
